WM115
Homo sapiens, Enrichr library DepMap WG CRISPR Screens Broad CellLines 2019

Set type: genes whose CRISPR knockout reduces the fitness of a cancer cell line
Resource: https://depmap.org/

Genes (353):
ABCB10, ABCG1, ACD, ACSL3, ACTL7B, ADAM11, ADCY3, ADI1, ADNP, AHR, AIP, AKR7A3, ALDH18A1, ANKRD17, ANKRD39, ANKS6, API5, ARHGEF11, ARHGEF5, ARMC5, ARMH3, ATIC, ATP5F1A, ATP5PB, AUTS2,
BBS9, BCCIP, BICDL2, BOLA2, BORCS5, BPNT1, BPTF, BRAF, BRD2, BRPF1, C10orf105, C10orf95, C12orf56, C8orf33, CASC3, CASQ2, CAST, CCDC78, CCP110, CDK4, CEP152, CEP55, CEP97, CFAP57, CHLSN,
CLK2, CLPTM1, CMKLR1, CNTNAP1, COA6, COG6, COP1, COQ5, COX10, COX11, COX18, COX4I1, COX6A2, COX6B1, COXFA4, CPAMD8, CRHR1, CS, CSDE1, CSH2, CSKMT, CTDNEP1, CTU1, CYB5R4, CYP27B1,
CYP4F2, DDN, DERL2, DIDO1, DLG4, DMAC1, DNAJA1, DNAJB6, DNM1, DSCC1, DUSP22, DUSP4, ECT2L, EED, EEF1AKMT3, EGLN1, EHMT1, EIF3J, EIF4A2, ELOF1, ENKD1, ENSA, EP300, EPSTI1, ERCC4,
ERV3-1, ESPN, FAM219A, FANCF, FBXO28, FDX1, FFAR2, FH, FIS1, FKBP6, FMO1, FOSL1, FPGS, GAS2L2, GLIPR1L1, GLRX3, GNB2, GOLGA6D, GOLGA6L10, GPC2, GRHPR, GSTM4, GTF2I, GZMH, H2AC14,
H2AC18, H2BC18, H2BC21, H2BC3, H3-3B, HAO2, HNRNPA0, HNRNPA1L2, HOXC11, HOXD13, HOXD9, IFNLR1, IFT57, IGF2BP3, IQCH, IRX3, ISCA1, KBTBD12, KDSR, KRAS, KRT6A, KRTAP4-7, KRTCAP2, LCE1E, LCMT1,
LCN10, LIAS, LIMS1, LINC02875, LMTK2, LRRC57, LRWD1, MAEA, MAP2K2, MAP2K7, MAP7, MAPK1, MAPKAP1, MATR3, MBD3L2, MCRIP2, MDM2, MEAF6, MED23, MED24, METRN, MEX3A, MIDN, MIMS1, MITF,
MMP17, MRM2, MRPL22, MRPL23, MRPL30, MRPL44, MRPL46, MRPL47, MRPL48, MRPL51, MRPL58, MRPS18C, MRPS28, MRPS30, MYCBP, MYL6B, MYL9, NAGLU, NDUFA5, NDUFA9, NDUFB3, NDUFB5, NDUFB7, NDUFC1, NDUFC2,
NDUFS1, NDUFS3, NDUFS8, NDUFV2, NFATC2, NFE2L3, NGF, NIPBL, NKAIN4, NKX2-5, NPM3, NR1H4, NRBF2, NSFL1C, NSUN4, NUFIP1, ODAD1, OPA1, OR2A1, OR4N2, OVOL2, PAGR1, PAK2, PAN2, PAX3,
PAXIP1, PCNP, PDCD6IP, PDS5A, PDSS2, PDZK1IP1, PEF1, PGM5, PHC1, PIGH, PIK3CB, PLEKHF2, PODXL, POLE3, POTEI, PPP2R2A, PRODH, PRP4K, PSMD9, QTRT2, RAET1L, RALGPS1, RANBP3, RETREG3, REXO4,
RFFL, RHOC, RNASEH1, RNASET2, RND1, RPL35A, RPUSD3, RRAGA, RSPH10B2, S100A11, SAP130, SEPHS1, SERPINB6, SET, SETX, SHLD1, SIGMAR1, SLC16A5, SLC1A5, SLC25A48, SLC4A7, SLF2, SLMAP, SMUG1, SOX10,
SOX9, SPATA21, SPDYE1, SPNS1, SRRD, SRSF9, STK40, STN1, STRA13, STT3B, SYNGR1, SYT6, TADA1, TADA2B, TAF12, TAF13, TAF4, TAF5L, TAPT1, TARBP2, TBC1D16, TBX2, TCP10L2, TDP2, TEFM,
TFAP4, TGFBRAP1, THOP1, TICAM2, TIMMDC1, TMA7, TMEM127, TMEM200B, TMEM230, TMEM97, TNFRSF12A, TNRC6B, TOP1MT, TPM2, TPM4, TPMT, TRAPPC6A, TREML2, TRMT10C, TRNP1, TUBD1, TXNL1, UBE2E3, UBE2Z, UBIAD1,
UBL4B, UQCC1, UQCC2, UQCC3, UQCR10, USP1, VCPIP1, VDAC1, VPS37C, VPS45, VTI1B, WASHC3, WASHC5, WDR48, WDR83OS, YAF2, YJEFN3, YTHDF2, ZC3H10, ZC3H4, ZEB2, ZFTRAF1, ZNF205, ZNF283, ZNF335,
ZNF501, ZNF578, ZSWIM7
